abnormal optic tract morphology
Mus musculus (genes given as human orthologs), Harmonizome dataset MPO Gene-Phenotype Associations

any structural anomaly of the paired bands of optic nerve fibers running from the optic chiasma mostly to the lateral geniculate body, with a smaller number of fibers terminating in the superior colliculus and the pretectal region (Mammalian Phenotype Ontology, MP_0004267)

Link: http://www.informatics.jax.org/searches/Phat.cgi?id=MP:0004267
Set type: phenotype
Association: gene-phenotype associations from phenotyping studies of knockout mice
Measurement: association by various assays depending on phenotype

Genes (10):
- AP3B1 (adaptor related protein complex 3 subunit beta 1)
- ATOH7 (atonal bHLH transcription factor 7)
- CACNB3 (calcium voltage-gated channel auxiliary subunit beta 3)
- EPHB1 (EPH receptor B1)
- EPHB2 (EPH receptor B2)
- GAP43 (growth associated protein 43)
- MAPK8IP3 (mitogen-activated protein kinase 8 interacting protein 3)
- NMNAT2 (nicotinamide nucleotide adenylyltransferase 2)
- PAX2 (paired box 2)
- SLC17A5 (solute carrier family 17 member 5)
